TTC5
Homo sapiens, miEAA, NPInter mature

microRNAs (5):
hsa-miR-2116-3p, hsa-miR-34b-3p, hsa-miR-370-3p, hsa-miR-424-3p, hsa-miR-93-3p
